# convergent extension involved in axis elongation

Organism: Rattus norvegicus
Source: Gene Ontology annotations
Aspect: biological process
Evidence codes: IEA electronic annotation; ISO sequence orthology

The morphogenetic process in which an epithelium narrows along one axis and lengthens in a perpendicular axis contributing to the lengthening of the axis of an organism.

Genes annotated directly (2):
- Sfrp5 (secreted frizzled-related protein 5): acts upstream of or within, ISO | involved in, IEA
- Sfrp2 (secreted frizzled-related protein 2): acts upstream of or within, ISO | involved in, IEA

Genes annotated directly: acts upstream of or within, ISO (6):
- Trim28 (tripartite motif-containing 28)
- Vangl2 (VANGL planar cell polarity protein 2)
- Wnt11 (Wnt family member 11)
- Wnt5a (Wnt family member 5A)
- Zfp568 (zinc finger protein 568)
- Zfp84 (zinc finger protein 84)

Further genes annotated to more specific terms (1):
- Sfrp1 (secreted frizzled-related protein 1)

Identifier: GO:0060028
Parent terms: is a convergent extension; part of axis elongation
Child terms with annotated genes: convergent extension involved in somitogenesis (1)
